Gene set: MRPS14
Species: Homo sapiens
Database: Harmonizome dataset Pathway Commons Protein-Protein Interactions
Description: mitochondrial ribosomal protein S14. Mammalian mitochondrial ribosomal proteins are encoded by nuclear genes and help in protein synthesis within the mitochondrion. Mitochondrial ribosomes (mitoribosomes) consist of a small 28S subunit and a large 39S subunit. They have an estimated 75% protein to rRNA composition compared to prokaryotic ribosomes, where this ratio is reversed. Another difference between mammalian mitoribosomes and prokaryotic ribosomes is that the latter contain a 5S rRNA. Among different species, the proteins comprising the mitoribosome differ greatly in sequence, and sometimes in biochemical properties, which prevents easy recognition by sequence homology. This gene encodes a 28S subunit protein that belongs to the ribosomal protein S14P family. Alternative splicing results in multiple transcript variants. [provided by RefSeq, Nov 2010] (NCBI Entrez Gene Database, 63931)
Link: http://www.ncbi.nlm.nih.gov/gene/63931
Set type: interacting protein
Association: protein-protein associations from low-throughput or high-throughput protein-protein interaction data
Measurement: association by data aggregation

Genes (978):
AARS2, AASS, ABCB7, ACAD9, ACADVL, ACLY, ACOT9, ACTA2, ACTB, ACTBL2, AFG3L2, AGBL1, AGK, AGO1, AGO2, AGO3, AHCY, AHCYL1, AHNAK, AIFM1, AIMP1, AIMP2, AKAP1, AKAP8, ALB,
ALDH18A1, ALDH1B1, ALDH1L2, ALDH2, ALDH3A2, ALYREF, AMOT, AMPD1, ANXA2, AP1M2, AP2M1, APC2, API5, APLF, APOBEC3B, ASPH, ATAD3A, ATAD3B, ATG3, ATG4A, ATG4B, ATG7, ATP1A1, ATP5F1A, ATP5F1B,
ATP5F1C, ATP5F1D, ATP5MG, ATP5PB, ATP5PD, AUH, B2M, BAG4, BCAS2, BCLAF1, BEND5, BMS1, BUB3, BUD23, BUD31, BYSL, C18orf32, C19orf53, C1QBP, CA2, CAD, CANX, CAPRIN1, CAVIN1, CAVIN3,
CCAR1, CCDC86, CCDC88C, CCT2, CCT3, CCT4, CCT5, CCT6A, CCT7, CCT8, CDC37, CDC42, CDC5L, CDK2AP1, CELF1, CEP250, CFL1, CHCHD1, CHCHD2, CHCHD2P9, CHERP, CHLSN, CHTF18, CHTOP, CIRBP,
CIZ1, CKAP4, CKAP5, CKB, CLINT1, CLPX, CLTC, CLTCL1, CNP, COL17A1, COLGALT1, COPB1, COQ8A, COX15, COX4I1, COXFA4, CPNE3, CPSF1, CPSF2, CPSF6, CPSF7, CPT1A, CPT2, CRYBG1, CSDE1,
CSNK2A1, CSNK2A2, CSTB, CSTF1, CSTF2, CSTF3, CTCF, CTNND1, CTPS1, CYP2C8, DAP3, DARS1, DARS2, DAZAP1, DBR1, DBT, DDOST, DDRGK1, DDX1, DDX17, DDX18, DDX20, DDX21, DDX23, DDX27,
DDX28, DDX3X, DDX46, DDX47, DDX5, DDX50, DDX54, DDX56, DDX6, DENND3, DGAT2L7P, DHCR24, DHX15, DHX16, DHX30, DHX8, DHX9, DIMT1, DIS3, DKC1, DLAT, DLD, DNAJA1, DNAJA3, DNAJB11,
DNAJC10, DNAJC13, DNAJC7, DNAJC9, DOCK7, DPY30, DRG1, DSP, DYNC1H1, ECH1, ECI1, EEF1A1, EEF1A2, EEF1B2, EEF1D, EEF1E1, EEF1G, EEF2, EFTUD2, EGFR, EHHADH, EIF2S1, EIF2S3, EIF3A, EIF3B,
EIF3C, EIF3D, EIF3E, EIF3F, EIF3G, EIF3H, EIF3I, EIF3K, EIF3L, EIF3M, EIF4B, EIF4G1, EIF4H, EIF5A, EIF5A2, ELAVL1, EMG1, ENO2, EPB41L1, EPRS1, ERAL1, ERBB3, ERH, ERLIN2, ESF1,
ESYT1, ESYT2, ETFA, EWSR1, EXOSC2, EXOSC4, EXOSC5, EXOSC6, F8, FAM120A, FAR1, FARS2, FASN, FASTKD1, FASTKD2, FBL, FECH, FGFBP1, FIP1L1, FLAD1, FLG2, FLNC, FLOT2, FMR1, FOXK1,
FOXK2, FUBP1, FUBP3, FUS, FXR1, FYCO1, G3BP1, G3BP2, GABARAP, GABARAPL2, GADD45GIP1, GAPDH, GART, GEMIN5, GFAP, GLDC, GLUD1, GMDS, GMPS, GNL2, GNL3, GPATCH4, GRB2, GRB7, GRPEL1,
GRSF1, GRWD1, GSTP1, GTF2I, GTF3C1, GTF3C2, GTF3C4, GTF3C5, GTPBP10, GVINP1, H1-1, H1-10, H1-2, H1-3, H1-4, H1-5, H2BC21, H4C6, HACD3, HADHA, HADHB, HARS2, HDHD5, HDLBP, HERC2,
HEXIM1, HK1, HLA-A, HLA-B, HNF4A, HNRNPA0, HNRNPA1, HNRNPA2B1, HNRNPA3, HNRNPAB, HNRNPC, HNRNPCL1, HNRNPD, HNRNPDL, HNRNPF, HNRNPH1, HNRNPH2, HNRNPH3, HNRNPK, HNRNPL, HNRNPM, HNRNPR, HNRNPU, HNRNPUL1, HNRNPUL2,
HP1BP3, HPSE, HSD17B10, HSD17B4, HSP90AA1, HSP90AB1, HSP90AB2P, HSPA1B, HSPA1L, HSPA4, HSPA4L, HSPA5, HSPA6, HSPA7, HSPA8, HSPA9, HSPB1, HSPD1, HSPH1, HTATSF1, IARS1, IFI16, IGF2BP1, IGF2BP2, IGF2BP3,
IKBKE, ILF2, ILF3, IMMT, IMP3, IMPDH2, IQCB1, IQGAP1, IQGAP2, IQSEC1, IRS4, ISCA1, KARS1, KCTD12, KEAP1, KHDRBS1, KHSRP, KLHL12, KPNA2, KPNA3, KPNB1, KRT1, KRT10, KRT13, KRT14,
KRT2, KRT24, KRT27, KRT5, KRT71, KRT75, KRT9, KYAT3, LAD1, LAMA5, LARP1, LARP4, LARS1, LDHA, LDHB, LETM1, LGALS3BP, LIG3, LONP1, LRPPRC, LRRC47, LRRC59, LSM2, LSM3, LSM6,
LSM7, LTV1, LYAR, MAGT1, MALSU1, MAP1A, MAP1B, MAP1LC3A, MAP1S, MAP4, MAP7D1, MARK2, MARS1, MASP1, MAT2A, MATR3, MBL2, MCAT, MCCC2, MCM3, MCM4, MCM5, MCU, MDH2, ME2,
MED1, METTL17, MGME1, MICU1, MICU2, MIF, MMAB, MMUT, MOGS, MOV10, MPHOSPH10, MPV17, MRM1, MRM3, MRPL1, MRPL10, MRPL11, MRPL12, MRPL13, MRPL14, MRPL15, MRPL16, MRPL17, MRPL18, MRPL19,
MRPL2, MRPL20, MRPL21, MRPL22, MRPL23, MRPL24, MRPL27, MRPL28, MRPL3, MRPL32, MRPL37, MRPL38, MRPL39, MRPL4, MRPL40, MRPL41, MRPL43, MRPL44, MRPL46, MRPL47, MRPL48, MRPL49, MRPL50, MRPL51, MRPL53,
MRPL54, MRPL55, MRPL58, MRPL9, MRPS10, MRPS11, MRPS12, MRPS15, MRPS16, MRPS17, MRPS18A, MRPS18B, MRPS18C, MRPS2, MRPS21, MRPS22, MRPS23, MRPS24, MRPS25, MRPS26, MRPS27, MRPS28, MRPS30, MRPS31, MRPS34,
MRPS35, MRPS5, MRPS6, MRPS7, MRPS9, MRRF, MSH2, MSH6, MTAP, MTDH, MTFMT, MTG1, MTHFD1, MTHFD1L, MTIF2, MTPAP, MTRES1, MTREX, MYBBP1A, MYCBP2, MYO1B, NAA38, NAP1L1, NARS1, NAT10,
NCAPD3, NCOA5, NDUFA13, NDUFA9, NDUFAF3, NDUFS1, NDUFS2, NDUFS3, NDUFS8, NDUFV1, NEK1, NELFB, NELFE, NFKB1, NGRN, NIPSNAP1, NIPSNAP2, NME1, NME4, NOA1, NOC2L, NOC3L, NOC4L, NOLC1, NOM1,
NONO, NOP14, NOP16, NOP53, NOP56, NOP9, NPM1, NSMAF, NSUN2, NSUN4, NUCLEOLIN, NUDT21, NUP214, NUSAP1, OAT, OXA1L, PABPC1, PABPC3, PABPN1, PARP1, PARS2, PCBP1, PCBP2, PCCB, PCMT1,
PCNA, PDCD6, PDCD6IP, PDIA6, PDK3, PDXK, PEF1, PES1, PGAM5, PHB1, PHB2, PHF5A, PHGDH, PHLDA1, PIK3CA, PIK3CB, PIK3R1, PIK3R2, PIK3R3, PINX1, PKM, PKP3, PLCD3, PLEC, PLK1,
PLOD1, PLOD3, PLRG1, PMPCA, PMPCB, PNO1, PNPLA6, PNPT1, POFUT2, POLD1, POLD3, POLDIP2, POLDIP3, POLR1A, POLR1C, POLR1G, POLR2A, POLR2B, POLR2C, POLR2D, POLR2E, POLR2H, POLR2I, POLR3C, POLRMT,
POP1, PPA1, PPIA, PPIG, PPIL4, PPP1CA, PPP1CC, PPP1R10, PRDX1, PRDX2, PRDX3, PRDX4, PRDX5, PRDX6, PRKAR2A, PRKCI, PRKDC, PRMT1, PRORP, PRPF19, PRPF3, PRPF31, PRPF38B, PRPF39, PRPF4,
PRPF6, PRPF8, PRRC2C, PSMB5, PSPC1, PTBP1, PTBP3, PTCD1, PTCD3, PTRH2, PUF60, PUM3, PURA, PUS1, PUSL1, PYCR2, PYCR3, QARS, RAD50, RAE1, RALY, RALYL, RANBP2, RANBP9, RARS1,
RARS2, RASSF1, RASSF5, RBBP4, RBBP6, RBFA, RBM12B, RBM14, RBM15, RBM15B, RBM17, RBM19, RBM22, RBM26, RBM27, RBM3, RBM39, RBM42, RBMX, RBMXL2, RCBTB1, RCC1L, RCC2, RECQL, RFC2,
RFC4, RIBC2, RIOX1, RNPS1, RPL10, RPL11, RPL13, RPL14, RPL15, RPL17, RPL18, RPL18A, RPL19, RPL21, RPL22, RPL23, RPL23A, RPL24, RPL26, RPL26L1, RPL27, RPL27A, RPL3, RPL31, RPL32,
RPL35, RPL36, RPL36A, RPL38, RPL4, RPL5, RPL6, RPL7, RPL7A, RPL8, RPLP0, RPLP1, RPLP2, RPN1, RPP38, RPS10, RPS11, RPS12, RPS13, RPS14, RPS15, RPS15A, RPS16, RPS17, RPS18,
RPS2, RPS20, RPS23, RPS24, RPS25, RPS26, RPS27, RPS28, RPS29, RPS3, RPS3A, RPS4X, RPS6, RPS7, RPS8, RPS9, RPSA, RPUSD3, RPUSD4, RRP1, RRP12, RRS1, RSL1D1, RTCA, RTCB,
RTRAF, RUVBL1, RUVBL2, S100A10, S100A9, SAFB, SAFB2, SAMHD1, SARS2, SART1, SDAD1, SDHA, SEC23A, SEC24B, SEC61A1, SEPTIN2, SEPTIN7, SEPTIN9, SERBP1, SERPINH1, SET, SF3A1, SF3A2, SF3A3, SF3B1,
SF3B2, SF3B3, SF3B4, SF3B5, SFPQ, SFXN1, SGPL1, SHC1, SHMT2, SLC1A3, SLC25A1, SLC25A10, SLC25A11, SLC25A12, SLC25A13, SLC25A18, SLC25A3, SLC25A4, SLC25A5, SLC25A6, SLC27A2, SLC3A2, SLIRP, SLTM, SMARCC1,
SMARCC2, SND1, SNRNP200, SNRNP70, SNRPA1, SNRPB2, SNRPC, SNRPD1, SNRPD2, SNRPD3, SNRPE, SNRPG, SNU13, SOX15, SPATS2L, SPTAN1, SPTBN1, SQSTM1, SREK1, SRP14, SRP9, SRPRA, SRPRB, SRPX, SRRM2,
SRRT, SRSF1, SRSF10, SRSF11, SRSF2, SRSF3, SRSF4, SRSF5, SRSF6, SRSF7, SRSF9, SSBP1, SSR1, SSR4, STK3, STK4, STOML2, STRAP, STRBP, SUB1, SUCLA2, SUCLG1, SUCLG2, SUPT5H, SUPV3L1,
SYNCRIP, SYNE1, TAF15, TARDBP, TARS2, TCP1, TDRD5, TECR, TEFM, TEX10, TFAM, TFB1M, TFB2M, TFG, THBS1, THNSL1, THOC6, THRAP3, TIA1, TIAL1, TIMM21, TIMM50, TJP1, TMEM109, TMEM160,
TMEM214, TMLHE, TMPO, TNRC6B, TOP1, TOX4, TP53, TPR, TRA2A, TRAP1, TRIM21, TRIM25, TRIM28, TRIM29, TRIM41, TRMT10C, TRMT112, TRMT6, TRMT61A, TRUB2, TSLIG3B, TSR1, TUBA1C, TUBA3C, TUBA4A,
TUBB, TUBB1, TUBB2A, TUBB4B, TUBGCP3, TUBGCP4, TUFM, TWNK, TXN, U2AF1, U2AF2, U2SURP, UBA52, UBC, UBE2L3, UFL1, UQCRC1, UQCRC2, UQCRFS1, USP10, USP39, USP42, USP7, UTP14A, UTP23,
UTP3, VARS2, VDAC1, VDAC3, VIM, WDR18, XRCC5, XRCC6, XRN2, YAE1, YARS2, YBX1, YBX3, YLPM1, YME1L1, YTHDC2, YTHDF3, ZC3H11A, ZC3H15, ZC3H4, ZC3HAV1, ZCCHC3, ZCCHC8, ZFP91, ZFR,
ZNF326, ZNF638, ZNF787
